# PD127855

Organism: Homo sapiens
Source: Probes & Drugs

Targets (4):
- CA1 (carbonic anhydrase 1): biochemical pActivity 6.01
- CA2 (carbonic anhydrase 2): biochemical pActivity 7.23
- CA4 (carbonic anhydrase 4): biochemical pActivity 6.56
- CA9 (carbonic anhydrase 9): biochemical pActivity 7.34
